# PHF10 (PHD finger protein 10)

Organism: Homo sapiens
Source: RegNetwork

Targets (7):
APLP1, CASP3, CELSR2, L3MBTL2, SETDB1, UNC119, UTP14A
